Organism: Mus musculus
Source: Gene Ontology annotations
Aspect: molecular function
Evidence codes: IBA biological aspect of ancestor; IDA direct assay; IEA electronic annotation; ISO sequence orthology

Genes annotated directly (5):
- Agpat4 (1-acylglycerol-3-phosphate O-acyltransferase 4): enables, IDA (part of phospholipid metabolic process; occurs in mitochondrial outer membrane) PMID:26417903
- Pnpla3 (patatin-like phospholipase domain containing 3): enables, IDA (occurs in lipid droplet; occurs in liver; part of response to dietary excess) PMID:22560221; ISO
- Sh3glb1 (SH3-domain GRB2-like B1 (endophilin)): enables, IDA PMID:12456676
- Agpat3 (1-acylglycerol-3-phosphate O-acyltransferase 3): enables, IDA PMID:19114731
- Abhd5 (abhydrolase domain containing 5): enables, IBA; IEA; ISO

Genes annotated directly: enables, IBA (6):
Abhd8, Lpcat1, Lpcat4, Abhd4, Lpcat2b, Lpcat2

Further genes annotated to more specific terms (7):
Agpat1, Agpat2, Agpat5, Gpat2, Gpat3, Lclat1, Mboat2

GO term: lysophosphatidic acid acyltransferase activity
Catalysis of the transfer of acyl groups from an acyl-CoA to lysophosphatidic acid to form phosphatidic acid.
Identifier: GO:0042171
Synonyms: LPAAT activity
Parent terms: is a lysophospholipid acyltransferase activity
Child terms with annotated genes: 1-acylglycerol-3-phosphate O-acyltransferase activity (13)
